# LGALS8

Organism: Homo sapiens
Source: miEAA, NPInter mature

microRNAs (22):
- hsa-miR-1236-3p
- hsa-miR-1247-5p
- hsa-miR-150-3p
- hsa-miR-154-3p
- hsa-miR-1913
- hsa-miR-221-3p
- hsa-miR-29a-3p
- hsa-miR-29b-2-5p
- hsa-miR-29c-3p
- hsa-miR-3065-3p
- hsa-miR-3136-5p
- hsa-miR-324-3p
- hsa-miR-373-3p
- hsa-miR-409-5p
- hsa-miR-4286
- hsa-miR-488-3p
- hsa-miR-548u
- hsa-miR-616-3p
- hsa-miR-619-3p
- hsa-miR-657
- hsa-miR-767-3p
- hsa-miR-885-3p
